# cortical actin cytoskeleton (GO:0030864)

Organism: Mus musculus
Source: miEAA, GO Annotations indirect mature

microRNAs (93):
mmu-miR-3057-3p, mmu-miR-466d-5p, mmu-miR-133a-3p, mmu-miR-3085-3p, mmu-miR-466f-3p, mmu-miR-26a-5p, mmu-miR-297a-5p, mmu-miR-3072-3p, mmu-miR-138-5p, mmu-miR-466m-3p, mmu-miR-202-3p, mmu-miR-19b-3p, mmu-miR-7a-5p, mmu-miR-1192, mmu-miR-129-2-3p, mmu-miR-690, mmu-miR-342-3p, mmu-miR-495-3p, mmu-miR-466i-5p, mmu-miR-149-5p, mmu-miR-1896, mmu-miR-144-3p, mmu-miR-3473c, mmu-miR-223-3p, mmu-miR-320-3p,
mmu-let-7i-5p, mmu-miR-5101, mmu-miR-741-3p, mmu-miR-677-5p, mmu-miR-24-3p, mmu-let-7c-5p, mmu-let-7e-5p, mmu-let-7a-5p, mmu-miR-541-5p, mmu-miR-124-3p, mmu-miR-1264-3p, mmu-let-7d-5p, mmu-let-7b-5p, mmu-miR-124-5p, mmu-miR-5133, mmu-miR-362-3p, mmu-miR-344e-3p, mmu-miR-1194, mmu-miR-362-5p, mmu-miR-185-5p, mmu-miR-3065-5p, mmu-miR-181a-5p, mmu-miR-466i-3p, mmu-miR-466q, mmu-miR-3963,
mmu-miR-1927, mmu-miR-17-5p, mmu-miR-98-5p, mmu-miR-340-5p, mmu-miR-3473a, mmu-miR-301b-3p, mmu-miR-344d-3p, mmu-miR-10a-5p, mmu-let-7f-5p, mmu-miR-30e-5p, mmu-miR-425-5p, mmu-miR-410-3p, mmu-miR-377-3p, mmu-miR-329-3p, mmu-miR-129-1-3p, mmu-miR-136-5p, mmu-miR-669b-5p, mmu-miR-3572-3p, mmu-miR-466l-5p, mmu-let-7g-5p, mmu-miR-1943-5p, mmu-miR-882, mmu-miR-466o-3p, mmu-miR-742-3p, mmu-miR-383-5p,
mmu-miR-664-3p, mmu-miR-1298-5p, mmu-miR-34b-5p, mmu-miR-1199-5p, mmu-miR-5130, mmu-miR-466k, mmu-miR-692, mmu-miR-758-3p, mmu-miR-10b-5p, mmu-miR-190a-5p, mmu-miR-7b-5p, mmu-miR-1894-5p, mmu-miR-1942, mmu-miR-9-5p, mmu-miR-3064-5p, mmu-miR-3059-5p, mmu-miR-15a-5p, mmu-miR-1961
